GO term: nitric oxide reductase activity
Species: Pseudomonas aeruginosa PAO1
Database: Gene Ontology annotations
Description: Catalysis of the reaction: H2O + 2 ferricytochrome c + nitrous oxide = 2 H+ + 2 ferrocytochrome c + 2 nitric oxide.
Identifier: GO:0016966
Parent terms: is a oxidoreductase activity, acting on other nitrogenous compounds as donors, cytochrome as acceptor
Aspect: molecular function
Evidence codes: IEA electronic annotation

Genes annotated directly (1):
- norB (nitric oxide reductase subunit B): enables, IEA
